Organism: Caenorhabditis elegans
Source: Alliance of Genome Resources curated wild-type expression

Genes expressed here (3):
- egl-18 (Putative transcription factor egl-18): (Nematoda Life Stage, in situ reporter) PMID:11532911
- elt-6 (Transcription factor elt-6): (Nematoda Life Stage, in situ reporter) PMID:11532911
- ten-1 (EGF-like domain-containing protein;Teneurin-1;Tox-GHH domain-containing protein): (Nematoda Life Stage, in situ reporter) PMID:15936327

Structure: ABplpaaapp
embryonic cell
Identifier: WBbt:0005877
Parent terms: is a embryonic cell
